Long-term depression
Homo sapiens, miEAA, miRPathDB KEGG mature

microRNAs (19):
- hsa-miR-492
- hsa-miR-448
- hsa-miR-143-3p
- hsa-miR-6786-3p
- hsa-miR-219b-5p
- hsa-miR-181a-5p
- hsa-miR-1-3p
- hsa-miR-3134
- hsa-miR-642b-5p
- hsa-miR-548u
- hsa-miR-550a-3p
- hsa-miR-1268b
- hsa-miR-1268a
- hsa-miR-494-3p
- hsa-miR-585-3p
- hsa-miR-9-3p
- hsa-miR-206
- hsa-miR-224-5p
- hsa-miR-199a-3p
